CTCF (CCCTC-binding factor) (part 2 of 2)
Homo sapiens, RegNetwork

Targets, continued:
MIR129-2, MIR1306, MIR130A, MIR1322, MIR137HG, MIR140, MIR145, MIR147B, MIR148B, MIR153-1, MIR1538, MIR17, MIR17HG, MIR184, MIR18A, MIR1908, MIR1913, MIR192, MIR193A, MIR193B, MIR194-2, MIR195, MIR199A1, MIR19A, MIR19B1,
MIR202, MIR20A, MIR219A1, MIR22, MIR221, MIR222, MIR22HG, MIR2861, MIR3120, MIR3124, MIR3127, MIR3130-1, MIR3151, MIR3155A, MIR3155B, MIR3167, MIR3179-1, MIR3179-2, MIR3179-3, MIR3180-5, MIR3187, MIR3188, MIR3189, MIR3190, MIR3197,
MIR330, MIR345, MIR3529, MIR3609, MIR3615, MIR3618, MIR3649, MIR3654, MIR3663, MIR3675, MIR3684, MIR375, MIR3907, MIR3908, MIR3909, MIR3913-2, MIR3940, MIR3960, MIR3975, MIR4256, MIR4258, MIR4260, MIR4267, MIR4292, MIR4319,
MIR4322, MIR4434, MIR4443, MIR4467, MIR4478, MIR4483, MIR4485, MIR4488, MIR4489, MIR4492, MIR4500HG, MIR4520-1, MIR4530, MIR4531, MIR4536-1, MIR4632, MIR4642, MIR4645, MIR4646, MIR4647, MIR4648, MIR4652, MIR4663, MIR4664, MIR4666A,
MIR4667, MIR4672, MIR4677, MIR4683, MIR4687, MIR4697, MIR4709, MIR4712, MIR4714, MIR4721, MIR4729, MIR4736, MIR4739, MIR4740, MIR4741, MIR4761, MIR4783, MIR4784, MIR4786, MIR4787, MIR4801, MIR484, MIR497, MIR497HG, MIR5001,
MIR5008, MIR5187, MIR5188, MIR519B, MIR520A, MIR521-1, MIR522, MIR526B, MIR548A2, MIR567, MIR5685, MIR5703, MIR578, MIR602, MIR614, MIR615, MIR638, MIR646HG, MIR661, MIR670, MIR675, MIR7-2, MIR760, MIR762, MIR769,
MIR770, MIR9-2HG, MIR92A1, MIR935, MIR99AHG, MIRLET7I, MIS18BP1, MISO1, MISP3, MKNK1, MLANA, MLEC, MLF2, MLKL, MLLT11, MLNR, MLPH, MLXIPL, MMAA, MMGT1, MMP10, MMP11, MMP14, MMP15, MMP23A,
MMP23B, MMP28, MMP7, MMRN2, MN1, MND1, MNMIP1, MOB1A, MOB3B, MOG, MOGAT2, MOK, MON1A, MORC1, MORF4L2-AS1, MORN3, MOV10L1, MPLKIP, MPV17L2, MPZL1, MREG, MRGBP, MRGPRF, MRGPRG-AS1, MRGPRX4,
MRI1, MRO, MROH6, MRPL1, MRPL10, MRPL11, MRPL17, MRPL34, MRPL36, MRPL38, MRPL39, MRPL4, MRPL40, MRPL42, MRPL53, MRPL54, MRPL58, MRPS12, MRPS2, MRPS28, MRPS33, MS4A10, MS4A6E, MSANTD1, MSL3,
MSMP, MST1R, MTCL2, MTERF1, MTF1, MTF2, MTFP1, MTFR1, MTMR3, MTMR6, MTNR1A, MTPAP, MTRES1, MTRNR2L1, MTRNR2L4, MTRNR2L8, MTTP, MTUS1, MTX1, MTX2, MUC1, MUC12, MUC5B, MUS81, MVP,
MXD1, MXI1, MXRA5, MXRA7, MXRA8, MYBL1, MYBPC3, MYC, MYCL, MYEOV, MYH14, MYH3, MYH7, MYH7B, MYH8, MYL11, MYL2, MYL6, MYL9, MYLIP, MYLK4, MYO16, MYO18A, MYO19, MYO1B,
MYO1D, MYO1F, MYO1H, MYO3A, MYO3B, MYO5B, MYO7A, MYO9A, MYOC, MYOG, MYORG, MYOZ1, MYRF, MYRIP, MZB1, MZT2A, MZT2B, N4BP1, N4BP2, NAA20, NAA50, NAA60, NAALADL1, NABP2, NACA2,
NACC1, NAE1, NAGA, NAGPA, NAGPA-AS1, NALF2, NANOG, NANOS1, NAPA, NAPA-AS1, NAPB, NAPSA, NAT1, NAT9, NBEAP1, NBL1, NBN, NBPF1, NBPF10, NCALD, NCBP2, NCBP3, NCEH1, NCF4, NCKAP1,
NCKAP1L, NCKIPSD, NCOA3, NCOA4, NCOA7, NCOR1, NCOR2, NCR3, NCS1, NDC1, NDC80, NDE1, NDEL1, NDRG3, NDRG4, NDST2, NDUFA13, NDUFA6, NDUFA6-DT, NDUFA7, NDUFAB1, NDUFAF3, NDUFAF4, NDUFAF4P1, NDUFAF5,
NDUFB11, NDUFB6, NDUFB7, NDUFB9, NDUFV1, NDUFV3, NEBL-AS1, NECAB1, NECAB2, NECAP2, NECTIN1, NECTIN4, NEDD4, NEDD4L, NEDD9, NEK8, NELFA, NEMF, NEO1, NES, NETO2, NEU1, NEURL2, NEURL3, NEURL4,
NF1, NFASC, NFATC2, NFATC4, NFIB, NFIL3, NFKB2, NFKBIA, NFKBIE, NFKBIL1, NFX1, NFYA, NGDN, NHERF1, NHERF2, NHLRC1, NHSL1-AS1, NHSL2, NHSL3, NIBAN2, NIBAN3, NINJ1, NIPAL1, NIPAL3, NKAIN2,
NKD1, NKD2, NKG7, NKIRAS2, NKPD1, NKX2-1, NKX3-2, NKX6-2, NLE1, NLGN4Y, NLRP1, NLRP12, NLRX1, NMB, NME1, NME1-NME2, NME2, NMNAT1, NMNAT2, NMT2, NMU, NMUR1, NOB1, NOC3L, NOD2,
NOG, NOL11, NOL7, NOL9, NOM1, NOMO1, NOMO2, NOMO3, NOP10, NOP14, NOP53, NOP9, NOPCHAP1, NOS1, NOS3, NOTCH4, NOTUM, NOXA1, NPAS4, NPC1, NPC1L1, NPC2, NPDC1, NPFF, NPPA-AS1,
NPPC, NPR1, NPR2, NPR3, NPRL2, NPTN, NPW, NPY, NPY1R, NPY2R, NPY4R, NQO2, NR0B1, NR0B2, NR2C1, NR2C2AP, NR2F1, NR2F1-AS1, NR2F2, NR3C1, NR6A1, NRARP, NRAV, NRCAM, NRG1,
NRN1L, NRP1, NRP2, NRXN2, NSD2, NSD3, NSFL1C, NSG1, NSG2, NSMAF, NSMF, NSUN4, NT5C, NTF3, NTS, NTSR1, NUAK2, NUDT1, NUDT15, NUDT17, NUDT22, NUDT3, NUDT4, NUDT4B, NUDT8,
NUGGC, NUP153, NUP160, NUP210, NUP85, NUP88, NUS1, NUTM1, NVL, NXN, NXPH3, NXPH4, NXT1, NYAP1, OCIAD2, ODAD1, ODAD3, ODAD4, ODC1, ODR4, OGFR, OIP5, OLA1, OLFM2, OLFML2A,
OLFML2B, OLFML3, OLIG2, OLR1, OMA1, OPA3, OPRL1, OPTN, OR2L13, OR51B5, OR51D1, OR6C6, OR7E91P, ORC1, OSBPL10, OSBPL1A, OSBPL3, OSER1, OSGEPL1, OSR1, OSR2, OTOA, OTOP2, OTOS, OTUD3,
OXT, OXTR, P2RY11, P2RY14, P2RY4, P2RY6, P2RY8, P3H3, P3H4, P4HA2, P4HA3, P4HB, P4HTM, PABPC4, PACSIN1, PADI2, PAF1, PAFAH1B1, PAFAH2, PAGR1, PAK4, PAK6, PALD1, PALM3, PALS2,
PANK2, PAPPA, PAPSS2, PAQR6, PAQR7, PARD6B, PARL, PARM1, PARP1, PARP10, PARP14, PARP3, PARP6, PARVB, PAX6, PAX8, PAX9, PAXBP1, PAXIP1-AS2, PBLD, PBXIP1, PCA3, PCBD2, PCBP2, PCDH1,
PCDH10, PCDH12, PCDH17, PCDH7, PCDH8, PCDHA1, PCDHA10, PCDHA12, PCDHA13, PCDHA2, PCDHA3, PCDHA4, PCDHA5, PCDHA6, PCDHA7, PCDHA8, PCDHAC1, PCDHB10, PCDHB11, PCDHB7, PCDHB9, PCDHGA10, PCDHGA11, PCDHGA12, PCDHGA3,
PCDHGB1, PCDHGB6, PCDHGB7, PCGEM1, PCGF5, PCIF1, PCK2, PCNA, PCOLCE-AS1, PCOTH, PCP4, PCSK5, PCYT1B, PDCD1, PDCD2, PDE1C, PDE2A, PDE4A, PDE4C, PDE5A, PDE9A, PDGFD, PDGFRA, PDGFRL, PDHA1,
PDIK1L, PDK2, PDLIM2, PDLIM7, PDRG1, PDS5A, PDS5B, PDXDC1, PDZD9, PEAR1, PECAM1, PECR, PELI3, PEMT, PENK, PERP, PEX10, PEX7, PFDN4, PFDN6, PFKFB2, PFKFB3, PFKFB4, PFN1P2, PFN3,
PGAM1, PGAP3, PGAP6, PGBD2, PGK1, PGPEP1, PHAX, PHB1, PHC1, PHC3, PHETA2, PHF12, PHF20L1, PHKB, PHKG1, PHLDA2, PHLDB1, PHLDB3, PHLPP1, PHOSPHO1, PHOX2B, PHPT1, PHYHD1, PIANP, PICK1,
PID1, PIERCE1, PIEZO1, PIGC, PIGO, PIGP, PIGZ, PIK3AP1, PIK3CA, PIK3R1, PIK3R5, PILRA, PILRB, PINK1, PINX1, PIP5K1A, PIP5K1C, PIPOX, PISD, PITPNC1, PITPNM1, PITPNM3, PKD1, PKD1L1-AS1, PKD1P1,
PKN1, PKN3, PKNOX2, PKP4, PLA1A, PLA2G4F, PLCB1, PLCB2, PLCB3, PLCB4, PLCD3, PLCG1, PLCG2, PLCL1, PLCL2, PLEC, PLEK, PLEKHA2, PLEKHA5, PLEKHA6, PLEKHF1, PLEKHG2, PLEKHG4, PLEKHG5, PLEKHH3,
PLEKHJ1, PLEKHS1, PLGRKT, PLK1, PLK2, PLK3, PLK4, PLOD3, PLPP2, PLPP3, PLPP6, PLXDC1, PLXDC2, PLXNA1, PLXNA2, PLXNA4, PLXNB1, PLXNB3, PLXNC1, PMEPA1, PMF1, PMM2, PMP22, PMPCA, PMPCB,
PNISR, PNPLA3, PNPO, POC1B, POC1B-GALNT4, PODXL, POFUT2, POFUT3, POFUT4, POGLUT2, POLA1, POLD4, POLG2, POLR1E, POLR1F, POLR1G, POLR2A, POLR2C, POLR2F, POLR2H, POLR2I, POLR2J, POLR2J3, POLR2J4, POLR3A,
POLR3B, POLR3E, POM121L8P, POMGNT1, POMK, POP7, POPDC1, POPDC1-AS1, POSTN, POU2F3, POU5F2, POU6F1, PPA2, PPARD, PPBPP2, PPCS, PPFIBP2, PPIB, PPIF, PPIL4, PPIL6, PPIP5K1, PPIP5K2, PPM1D, PPM1F,
PPM1J, PPM1N, PPP1R14A, PPP1R1B, PPP1R26, PPP1R26-AS1, PPP1R3B, PPP1R3C, PPP1R3D, PPP1R3E, PPP1R9B, PPP2CB, PPP2R2C, PPP2R5C, PPP4R2, PPP4R3B, PPP5C, PPRC1, PRAM1, PRAME, PRAME-AS, PRCD, PRCP, PRDM10, PRDM16,
PRDM2, PRDM7, PRDM8, PRDX3, PRELID2, PREP, PRICKLE2, PRICKLE4, PRIMPOL, PRKAB1, PRKAB2, PRKACA, PRKAG1, PRKAG2, PRKAG2-AS1, PRKAR1B, PRKAR2B, PRKCB, PRKCQ-AS1, PRKCSH, PRKCZ, PRKD2, PRKG1, PRKG1-AS1, PRKY,
PRM1, PRMT1, PRMT3, PRMT5, PRNP, PRNT, PROB1, PROC, PROCA1, PRODH, PROKR2, PRPF18, PRPF38B, PRPF4, PRPF6, PRPH2, PRPSAP1, PRPSAP2, PRR14, PRR14L, PRR15L, PRR23B, PRR23C, PRR3, PRR5,
PRR5-ARHGAP8, PRR5L, PRR7, PRRC2C, PRRG2, PRRT1, PRRT3-AS1, PRSS12, PRSS21, PRSS22, PRSS27, PRSS30P, PRSS35, PRSS38, PRSS41, PRSS48, PRSS50, PRTFDC1, PSCA, PSD, PSD3, PSD4, PSG1, PSG10P, PSG11,
PSG2, PSG3, PSG4, PSG5, PSG6, PSG7, PSG8, PSG9, PSMA1, PSMB7, PSMB9, PSMC4, PSMC5, PSMD1, PSMD11, PSMD3, PSMD6, PSMD9, PSMF1, PSRC1, PSTPIP2, PTBP3, PTEN, PTGDS, PTGER1,
PTGER3, PTGES2, PTGIR, PTGS2, PTHLH, PTK2B, PTK6, PTMA, PTOV1-AS1, PTPN11, PTPN14, PTPN18, PTPN6, PTPRE, PTPRF, PTPRG, PTPRK, PTPRS, PTPRT, PTPRU, PTX4, PURG, PUSL1, PWAR1, PXDNL,
PXK, PXN, PXYLP1, PYGM, QKI, QRFP, QTRT1, R3HCC1, RAB11FIP2, RAB11FIP4, RAB12, RAB13, RAB1B, RAB21, RAB23, RAB26, RAB27A, RAB2B, RAB32, RAB36, RAB37, RAB38, RAB3IL1, RAB3IP, RAB40AL,
RAB42P1, RAB5IF, RAB8A, RABAC1, RABGGTA, RACK1, RAD21, RAD51C, RAD51D, RAD52, RAD54L, RAD9A, RADIL, RAET1E, RAET1G, RAET1K, RAG1, RAI1, RAI14, RALB, RALGAPA1, RALGAPB, RALGDS, RALGPS2, RAMP1,
RAMP2-AS1, RAMP3, RAN, RANBP10, RANBP3L, RAP1GAP, RAP2C, RAPGEF1, RAPGEF3, RARA, RARG, RARRES1, RARS1, RASA4CP, RASAL1, RASAL3, RASD1, RASD2, RASGEF1A, RASGEF1C, RASGRF1, RASGRP1, RASSF1, RASSF10, RAVER1,
RAVER2, RAX, RBBP5, RBBP8, RBCK1, RBFA, RBFOX1, RBFOX2, RBIS, RBL2, RBM12, RBM15B, RBM17, RBM18, RBM19, RBM24, RBM25, RBM38, RBM39, RBM4, RBM45, RBM48, RBM4B, RBMS3, RBP5,
RBPJL, RCAN2, RCC1, RCC2, RCHY1, RCOR1, RCOR2, RDH10, RECQL4, RECQL5, REEP5, REL-DT, RELCH, RELT, RENBP, REPS1, RERG, RETREG3, REV1, REX1BD, REXO1, REXO4, REXO5, RFESD, RFFL,
RFPL2, RFX4, RFX7, RGL2, RGMB, RGPD3, RGPD5, RGPD6, RGPD8, RGS1, RGS10, RGS13, RGS19, RGS2, RGS20, RGS3, RGS4, RGS9, RGSL1, RHBG, RHCG, RHD, RHNO1, RHOB, RHOC,
RHOD, RHOF, RHOG, RHOQ, RHOT2, RHOU, RHOV, RHOXF2, RHOXF2B, RIC3, RIGI, RILPL2, RIMBP3, RIMBP3B, RIMBP3C, RIMS3, RIN1, RING1, RINL, RINT1, RIPK3, RIPK4, RIPOR1, RIPOR3, RMC1,
RMI2, RNASE1, RNASE4, RNASE7, RNASEH2A, RNASEH2B-AS1, RNASEH2C, RNASET2, RND2, RND3, RNF135, RNF14, RNF141, RNF144A, RNF152, RNF175, RNF208, RNF214, RNF215, RNF216, RNF216P1, RNF224, RNF41, RNF43, RNF7,
RNFT1, RNPEPL1, RNU12, RNU4ATAC, RNU6ATAC, ROBO2, ROBO3, ROCK1P1, ROM1, ROMO1, ROR1, ROR2, RORC, ROS1, RP9, RP9P, RPGR, RPL10, RPL10A, RPL10L, RPL12, RPL13A, RPL18A, RPL18AP3, RPL23A,
RPL26, RPL26L1, RPL27, RPL29, RPL32, RPL35, RPL36, RPL36A, RPL36A-HNRNPH2, RPL38, RPL5, RPL7A, RPLP0, RPN1, RPN2, RPP14, RPP30, RPRM, RPS10P7, RPS14, RPS15, RPS17, RPS18, RPS19, RPS20,
RPS24, RPS29, RPS3A, RPS4X, RPS5, RPS6KA1, RPS6KA4, RPS6KB1, RPSAP9, RRAD, RRAGA, RRAGB, RRM2, RRP1, RRP9, RRS1, RRS1-DT, RS1, RSAD1, RSKR, RSL24D1, RSPH3, RSPH6A, RSRP1, RTBDN,
RTN2, RTN4R, RTN4RL1, RTN4RL2, RTP1, RTP3, RUBCNL, RUFY4, RUNX3, RUSC1-AS1, RUVBL2, RXFP4, RYR2, RYR3, S100A13, S100A14, S100A16, S100A2, S100A3, S100A4, S100A9, S1PR4, SAAL1, SACK1D, SACK1H,
SAGE1, SAMD10, SAMD4A, SAMD5, SAMHD1, SAMSN1, SAP130, SAP25, SAPCD1, SARAF, SARM1, SARNP, SARS2, SASS6, SAT1, SATB2, SAXO1, SAXO4, SBF2-AS1, SBK3, SBSN, SCAF11, SCAF8, SCAI, SCAND1,
SCAND3, SCAP, SCAPER, SCARA5, SCARF1, SCARNA11, SCARNA14, SCARNA16, SCARNA2, SCARNA20, SCD, SCD5, SCGB1C1, SCGB1C2, SCIMP, SCLY, SCN2A, SCN3A, SCN4B, SCN8A, SCNN1A, SCNN1D, SCNN1G, SCO2, SCRN2,
SCRT2, SCUBE1, SCUBE2, SCX, SDC1, SDC3, SDC4P, SDCBP2, SDE2, SDF2L1, SDHA, SDHAF1, SDHAF2, SDHAP1, SDHAP2, SDHAP3, SDK1, SDR42E1, SEC13, SEC14L1, SEC16A, SEC24B, SEC31A, SEC31B, SECISBP2,
SEL1L3, SELENOM, SELENON, SELL, SELPLG, SEMA3G, SEMA4A, SEMA4B, SEMA4C, SEMA4G, SEMA5B, SEMA6B, SEMA6D, SEMA7A, SENP3, SENP3-EIF4A1, SEPHS1, SEPHS2, SEPT5-GP1BB, SEPTIN5, SEPTIN6, SERHL2, SERINC3, SERPINA1, SERPINA10,
SERPINA11, SERPINA13P, SERPINA3, SERPINA4, SERPINA5, SERPINA6, SERPINA7, SERPINB10, SERPINB8, SERPIND1, SERPINH1, SERTAD1, SERTAD3, SETD1A, SETD5, SETD6, SETDB2, SF3A2, SF3A3, SFI1, SFN, SFRP1, SFRP2, SFRP4, SFRP5,
SFXN3, SGCA, SGMS1, SGO1, SGPL1, SGPP2, SGSH, SGSM1, SGTA, SH2B3, SH2D3A, SH2D3C, SH2D4B, SH3BGRL3, SH3GL1, SH3GLB1, SH3KBP1, SH3PXD2A, SH3RF3, SHARPIN, SHB, SHBG, SHC4, SHCBP1, SHD,
SHISA5, SHISA6, SHISA9, SHMT2, SHOC2, SHROOM3, SIDT2, SIGLEC1, SIGLEC17P, SIK1, SIK2, SIPA1, SIPA1L3, SIRPB1, SIRT5, SIRT6, SIX2, SIX5, SKA3, SKAP1, SKIL, SLAIN2, SLC12A5, SLC13A2, SLC13A3,
SLC13A5, SLC14A1, SLC16A1, SLC16A11, SLC16A2, SLC16A3, SLC17A6, SLC17A7, SLC18B1, SLC1A3, SLC22A11, SLC22A17, SLC22A23, SLC22A8, SLC24A1, SLC24A3, SLC25A1, SLC25A18, SLC25A22, SLC25A25-AS1, SLC25A33, SLC25A37, SLC25A38, SLC25A39, SLC25A44,
SLC25A45, SLC25A5, SLC25A51, SLC26A1, SLC26A6, SLC27A2, SLC27A4, SLC27A5, SLC29A1, SLC29A3, SLC2A10, SLC2A13, SLC2A4, SLC2A5, SLC30A5, SLC33A2, SLC34A3, SLC35B1, SLC35B2, SLC35C1, SLC35D4, SLC35E2A, SLC35E2B, SLC35E4, SLC36A1,
SLC37A2, SLC37A4, SLC38A10, SLC38A3, SLC38A8, SLC38A9, SLC39A13, SLC39A5, SLC40A1, SLC43A2, SLC44A3, SLC47A1, SLC47A2, SLC48A1, SLC4A1, SLC4A1AP, SLC4A2, SLC4A3, SLC4A4, SLC4A8, SLC4A9, SLC52A2, SLC52A3, SLC5A5, SLC60A2,
SLC66A1LP, SLC67A1, SLC67A1-AS, SLC6A1-AS1, SLC6A10P, SLC6A2, SLC6A4, SLC6A6, SLC6A8, SLC6A9, SLC75A1, SLC7A5, SLC7A6, SLC7A7, SLC7A8, SLC8A1-AS1, SLC9A4, SLC9A5, SLCO2B1, SLCO3A1, SLCO4A1-AS1, SLCO4C1, SLF1, SLFN13, SLFNL1,
SLIRP, SLIT3, SMAD3, SMAD4, SMAD6, SMAD7, SMAGP, SMARCC2, SMARCD1, SMCO1, SMCO4, SMCP, SMCR5, SMIM12, SMIM13, SMIM14, SMIM24, SMIM29, SMIM3, SMIM45, SMIM5, SMIM7, SMIM8, SMKR1, SMLR1,
SMOC1, SMPD2, SMPD4, SMTNL2, SMUG1, SNAI1, SNAI2, SNAPC2, SNAPC4, SNAPC5, SNAR-A1, SNAR-A10, SNAR-A11, SNAR-A12, SNAR-A13, SNAR-A14, SNAR-A2, SNAR-A3, SNAR-A4, SNAR-A5, SNAR-A6, SNAR-A7, SNAR-A8, SNAR-A9, SNAR-B1,
SNAR-B2, SNAR-C1, SNAR-C2, SNAR-C3, SNAR-C4, SNAR-C5, SNAR-D, SNAR-F, SNAR-G1, SNAR-G2, SNAR-H, SNHG11, SNHG12, SNHG16, SNHG17, SNHG20, SNHG7, SNORA10, SNORA12, SNORA16A, SNORA17A, SNORA17B, SNORA35, SNORA44, SNORA52,
SNORA61, SNORA64, SNORA70, SNORA71D, SNORA7A, SNORA80B, SNORC, SNORD111B, SNORD115-10, SNORD115-12, SNORD115-5, SNORD115-7, SNORD115-8, SNORD115-9, SNORD139, SNORD15B, SNORD1A, SNORD1B, SNORD1C, SNORD32A, SNORD33, SNORD34, SNORD35A, SNORD37, SNORD42A,
SNORD42B, SNORD4A, SNORD4B, SNORD83A, SNORD83B, SNORD9, SNORD93, SNORD95, SNORD96A, SNORD99, SNRNP200, SNRNP70, SNRPC, SNRPD1, SNRPD2, SNRPE, SNTA1, SNUPN, SNX15, SNX16, SNX17, SNX18, SNX19, SNX20, SNX22,
SNX29, SNX7, SOAT2, SOCS1, SOCS2, SOCS7, SOHLH1, SORBS1, SORBS3, SORCS2, SORL1, SORT1, SOS1, SOST, SOWAHC, SOX1, SOX15, SOX17, SOX18, SOX2, SOX21, SOX8, SOX9, SP140, SP140L,
SPA17, SPACDR, SPAG1, SPAG17, SPAG9, SPART, SPART-AS1, SPAST, SPATA20, SPATA25, SPATA41, SPATA6L, SPDEF, SPECC1L, SPEF1, SPEF2, SPEG, SPG11, SPHK1, SPHKAP, SPI1, SPIN1, SPIN2A, SPIN2B, SPIRE1,
SPMIP4, SPMIP7, SPNS1, SPOCD1, SPOCK1, SPR, SPRED1, SPRTN, SPRY1, SPRYD7, SPSB1, SPSB2, SPSB3, SPSB4, SPTB, SPTBN4, SQSTM1, SRBD1, SRCIN1, SRD5A3, SRGAP1, SRGAP3, SRL, SRP14-DT, SRP68,
SRP9, SRRD, SRRM1, SRRM3, SRRM4, SRSF4, SRSF8, SRSF9, SRXN1, SSBP1, SSH2, SSNA1, SSRP1, SSTR5, ST13P4, ST18, ST3GAL1, ST3GAL5, ST6GALNAC2, ST6GALNAC4, ST6GALNAC5, ST8SIA1, ST8SIA2, STAG1, STAG2,
STAM2, STAMBP, STAP1, STAR, STARD10, STARD7, STARD7-AS1, STAT3, STAT4, STAT5A, STAT6, STAU2, STC2, STEAP1, STEAP1B, STIM1, STK10, STK17A, STK17B, STK32B, STMP1, STN1, STOML1, STPG1, STPG2,
STRA8, STRIP1, STRIP2, STRN3, STRN4, STX16, STX1B, STX2, STX3, STXBP3, STYK1, SUB1, SUDS3, SUFU, SUGCT, SUGP1, SULF2, SULT1A1, SULT1A2, SULT2A1, SULT2B1, SUMO1P1, SUN5, SUOX, SURF1,
SURF2, SUSD2, SVIL, SVIP, SWINGN, SYBU, SYMPK, SYN1, SYNGAP1, SYNJ2, SYNM, SYNPO2, SYS1, SYS1-DBNDD2, SYT17, SYT7, SYT8, TAB1, TAC4, TACC2, TACC3, TADA2B, TAF15, TAF1B, TAF1C,
TAF4, TAFA2, TAFA3, TAFA5, TAGLN, TAL1, TAMALIN, TAMM41, TANGO2, TAOK3, TAP1, TAP2, TAPBPL, TARS1, TARS2, TAS2R40, TBC1D14, TBC1D16, TBC1D2, TBC1D21, TBC1D22A, TBC1D2B, TBC1D4, TBC1D7, TBC1D8,
TBC1D9B, TBX1, TBX10, TBX2, TBX21, TBX4, TBX6, TBXAS1, TCAF2, TCAM1P, TCEA2, TCERG1, TCF12, TCF7L1, TCHP, TCL1A, TCN1, TCN2, TCP1, TCP11L2, TCTN3, TDG, TDH, TDP1, TDRD1,
TDRD3, TDRD7, TDRKH, TEDC1, TEKT4, TENT4A, TENT5A, TEPSIN, TERF2IP, TERT, TESC, TESK1, TESK2, TESPA1, TET2, TEX11, TEX14, TEX261, TEX55, TFAM, TFAP2A, TFAP2B, TFAP2C, TFAP2E, TFDP2,
TFE3, TFEC, TFF1, TFF3, TFIP11, TGFA, TGFB1, TGFB1I1, TGFB2, TGFBI, TGFBR3L, TGIF1, TGM2, TGM5, TH, THAP11, THAP4, THAP7, THAP8, THBS1, THBS3, THEM6, THRA, THRB, THRB-AS1,
THTPA, TIGD1, TIGIT, TIMCC, TIMM22, TIMM44, TIMM8B, TIMP2, TIMP3, TINCR, TINF2, TIPARP, TIPE1, TIPE2, TIPRL, TJP3, TK1, TKFC, TLCD1, TLCD2, TLCD3B, TLCD5, TLE3, TLK1, TLN1,
TLNRD1, TLR1, TLR10, TLR2, TLR3, TLR6, TLR7, TM2D3, TM4SF18, TM4SF5, TM7SF2, TM7SF3, TMA7, TMBIM1, TMBIM6, TMC4, TMC6, TMC7, TMCC2, TMCC3, TMED2, TMEFF2, TMEM100, TMEM106C, TMEM114,
TMEM116, TMEM119, TMEM129, TMEM130, TMEM132E, TMEM141, TMEM147-AS1, TMEM150A, TMEM150C, TMEM151B, TMEM154, TMEM156, TMEM161A, TMEM167B, TMEM170A, TMEM175, TMEM178B, TMEM179B, TMEM184A, TMEM186, TMEM191B, TMEM191C, TMEM198, TMEM201, TMEM205,
TMEM216, TMEM218, TMEM221, TMEM230, TMEM233, TMEM238, TMEM242, TMEM250, TMEM253, TMEM266, TMEM267, TMEM272, TMEM31, TMEM37, TMEM40, TMEM44, TMEM50A, TMEM50B, TMEM51, TMEM51-AS1, TMEM53, TMEM60, TMEM65, TMEM72-AS1, TMEM74B,
TMEM8B, TMEM95, TMPO-AS1, TMSB10, TMSB15A, TMSB15B, TMT1B, TMTC2, TMUB1, TNFAIP2, TNFAIP6, TNFRSF11A, TNFRSF12A, TNFRSF13B, TNFRSF14-AS1, TNFRSF17, TNFRSF19, TNFRSF1A, TNFRSF1B, TNFRSF21, TNFRSF6B, TNFRSF8, TNFRSF9, TNFSF14, TNK2,
TNNI2, TNNI3, TNR, TNS2, TNS3, TNXB, TOB1-AS1, TOE1, TOMM5, TOMM6, TONSL, TOP3B, TOR1AIP1, TOR2A, TOR4A, TOX4, TP53, TP53BP1, TP53I11, TP53I3, TP73, TPBG, TPD52L1, TPGS1, TPGS2,
TPM1, TPM4, TPR, TPRG1L, TPSAB1, TPT1-AS1, TPTE2P1, TPTE2P6, TRABD2A, TRADD, TRAF3, TRAF4, TRAF6, TRAF7, TRAM1, TRAPPC1, TRAPPC10, TRAPPC3, TRAPPC5, TRARG1, TREX1, TRG-AS1, TRHDE, TRIB1, TRIL,
TRIM13, TRIM14, TRIM2, TRIM24, TRIM28, TRIM3, TRIM37, TRIM40, TRIM46, TRIM48, TRIM65, TRIM72, TRIOBP, TRIP10, TRIP6, TRMO, TRMT112, TRMT6, TRNP1, TRPC4AP, TRPM4, TRPM5, TRPT1, TRRAP, TSC2,
TSC22D1, TSC22D2, TSC22D3, TSC22D4, TSEN54, TSFM, TSHR, TSKU, TSLIG3C, TSNAXIP1, TSPAN12, TSPAN16, TSPAN17, TSPAN4, TSPAN6, TSPAN9, TSPO, TSPO2, TSSC4, TST, TTC22, TTC27, TTC31, TTC33, TTC39B,
TTC5, TTC7B, TTC9B, TTF1, TTF2, TTL, TTLL1, TTLL11, TTLL5, TTYH1, TTYH2, TUBA1C, TUBA4B, TUBB1, TUBB4A, TUBB4B, TUBBP5, TUBD1, TUBGCP2, TUFM, TUFT1, TUT7, TWIST2, TXNDC8, TXNRD1,
TXNRD2, TYRO3, TYROBP, TYSND1, TYW1, TYW1B, TYW2, U2AF1, U2AF2, U2SURP, UBA1, UBA6, UBAC1, UBASH3A, UBC, UBE2A, UBE2E1, UBE2K, UBE2L6, UBE2Q2P1, UBE2Q2P16, UBE2R2, UBE2V1, UBE3D, UBFD1,
UBQLN4, UBR3, UBR4, UBR7, UBTD2, UBTF, UBXN11, UCHL3, UCKL1, UCKL1-AS1, ULBP1, ULBP2, ULBP3, UMODL1-AS1, UNC119, UNC13D, UNC45A, UNC45B, UNC5B, UNC5CL, UNKL, UPK2, UQCC2, UQCC4, UQCRC1,
UQCRC2, USF2, USH1C, USP13, USP15, USP19, USP2, USP20, USP27X, USP32, USP36, USP4, USP47, USP48, USP6NL, USP9X, UTP25, UTP3, UTP6, UTS2, VAMP4, VARS1, VAT1L, VAV2, VAV3,
VBP1, VCF1, VCF2, VDAC3, VDR, VEGFA, VGLL2, VHRT, VILL, VIM, VIP, VIPR1, VIT, VKORC1, VMO1, VN1R2, VNN2, VNN3P, VPS11, VPS13C, VPS13D, VPS18, VPS33A, VPS35L, VPS36,
VPS37A, VPS37D, VPS4A, VPS52, VPS8, VRTN, VSIR, VSTM2B, VSTM2L, VSX1, VTA1, VTRNA2-1, VWA1, VWA5B2, WARS1, WASHC2A, WBP2, WBP4, WDR11, WDR25, WDR33, WDR38, WDR41, WDR46, WDR5,
WDR54, WDR6, WDR62, WDR70, WDR73, WDR81, WDR82, WDR83OS, WDR86, WDR97, WDSUB1, WEE2-AS1, WFDC10A, WFDC21P, WFDC3, WIF1, WIPF1, WIPF2, WNT1, WNT10A, WNT10B, WNT11, WNT16, WNT3, WNT3A,
WNT4, WNT7A, WNT7B, WNT8A, WRAP53, WRNIP1, WSCD2, WT1, WT1-AS, WWC1, WWOX, XKR5, XPNPEP3, XPO1, XPO7, XTBD1, XXYLT1, XYLB, YARS2, YBX1, YBX2, YDJC, YES1, YIF1A, YKT6,
YTHDF1, YTHDF2, YWHAH-AS1, ZAP70, ZBBX, ZBTB11-AS1, ZBTB20, ZBTB32, ZBTB33, ZBTB34, ZBTB39, ZBTB45, ZC3H10, ZC3H7A, ZCCHC12, ZCCHC4, ZCCHC7, ZDHHC1, ZDHHC12, ZDHHC18, ZDHHC5, ZDHHC8, ZDHHC8BP, ZFAND4, ZFP36,
ZFP36L2, ZFP64, ZFX, ZFYVE19, ZG16B, ZHX1, ZHX1-C8orf76, ZIM2, ZMAT4, ZMIZ1, ZMIZ1-AS1, ZMYND8, ZNF114, ZNF17, ZNF175, ZNF180, ZNF185, ZNF19, ZNF20, ZNF212, ZNF213, ZNF217, ZNF219, ZNF236-DT, ZNF25,
ZNF250, ZNF274, ZNF280B, ZNF282, ZNF3, ZNF317, ZNF319, ZNF329, ZNF331, ZNF335, ZNF34, ZNF341, ZNF346, ZNF354A, ZNF365, ZNF366, ZNF385A, ZNF398, ZNF417, ZNF425, ZNF436-AS1, ZNF446, ZNF45, ZNF460, ZNF462,
ZNF48, ZNF491, ZNF503-AS1, ZNF503-AS2, ZNF511, ZNF512B, ZNF525, ZNF554, ZNF555, ZNF564, ZNF566, ZNF568, ZNF576, ZNF582, ZNF582-DT, ZNF587, ZNF593, ZNF594, ZNF595, ZNF606, ZNF607, ZNF610, ZNF627, ZNF639, ZNF644,
ZNF670, ZNF670-ZNF695, ZNF675, ZNF678, ZNF687, ZNF692, ZNF700, ZNF702P, ZNF706, ZNF718, ZNF737, ZNF746, ZNF750, ZNF763, ZNF765, ZNF767P, ZNF783, ZNF786, ZNF788P, ZNF805, ZNF81, ZNF833P, ZNF839, ZNF843, ZNF844,
ZNF878, ZNHIT2, ZNRD2-DT, ZNRF1, ZNRF3-AS1, ZRANB2, ZSCAN2, ZSCAN21, ZSCAN31, ZW10, ZXDC, ZYX
